# negative regulation of interleukin-17-mediated signaling pathway (GO:1903882)

Organism: Homo sapiens
Source: miEAA, GO Annotations mature

microRNAs (1):
- hsa-miR-135a-3p
